MMP24 (Homo sapiens): relations recorded in curated interaction databases

MMP24 interacts with BLTP3A (BioGRID) [PMID 33961781]; BUD31 (IntAct/BioGRID) [PMID 28298427]; KISS1 (HPRD) [PMID 12879005]; UBE2O (BioGRID) [PMID 33961781].